# TARP syndrome

Organism: Drosophila melanogaster
Source: Alliance of Genome Resources disease annotations
Evidence codes: IEA electronic annotation

A syndrome characterized by talipes equinovarus, atrial septal defect, Robin sequence (micrognathia, cleft palate, and glossoptosis), and persistent left superior vena cava typically resulting in late prenatal or early postnatal mortality that has material basis in hemizygous mutation in the RBM10 gene on chromosome Xp11.3.

Associated genes (2):
- CG4896 (uncharacterized protein): implicated via orthology, IEA based on RBM10 (Hsa)
- CG4887 (uncharacterized protein): implicated via orthology, IEA based on RBM10 (Hsa)

Identifier: DOID:0111780
Synonyms: Pierre Robin sequence-congenital heart defect-talipes syndrome; Pierre Robin syndrome-congenital heart defect-talipes syndrome; Pierre Robin syndrome with congenital heart malformation and clubfoot; RBM10-RELATED CONDITION; talipes equinovarus, atrial septal defect, Robin sequence, and persistence of left superior vena cava; talipes equinovarus-atrial septal defect-Robin sequence-persistence of the left superior vena cava syndrome
Parent terms: is a X-linked monogenic disease; is a clubfoot; is a congenital heart disease; is a Weissenbacher-Zweymuller syndrome
